GO term: delta1-pyrroline-5-carboxylate synthetase (NADP+) activity
Species: Arabidopsis thaliana
Database: Gene Ontology annotations
Description: Catalysis of the reaction: ATP + H+ + L-glutamate + NADPH = ADP + L-glutamate 5-semialdehyde + NADP+ + phosphate.
Identifier: GO:0017084
Synonyms: D1-pyrroline-5-carboxylate synthetase activity
Parent terms: is a oxidoreductase activity, acting on the aldehyde or oxo group of donors, NAD or NADP as acceptor
Aspect: molecular function
Evidence codes: ISS sequence or structural similarity

Genes annotated directly (1):
- P5CS1 (delta1-pyrroline-5-carboxylate synthase 1): enables, ISS PMID:10441499
